intracellular receptor signaling pathway
Homo sapiens, Gene Ontology annotations

The series of molecular signals initiated by a ligand binding to a receptor located within a cell.

Identifier: GO:0030522
Synonyms: intracellular receptor mediated signaling pathway; intracellular receptor-mediated signaling pathway; intracellular receptor-mediated signalling pathway
Parent terms: is a intracellular signal transduction
Child terms with annotated genes: cytoplasmic pattern recognition receptor signaling pathway (68); blue light signaling pathway (2); nuclear receptor-mediated signaling pathway (96)
Aspect: biological process
Evidence codes: IBA biological aspect of ancestor; IDA direct assay; IEA electronic annotation; NAS non-traceable author statement

Genes annotated directly (5):
- STAT3 (signal transducer and activator of transcription 3): involved in, IDA PMID:17324931
- DCBLD2 (discoidin, CUB and LCCL domain containing 2): involved in, NAS PMID:11447234
- AR (androgen receptor): involved in, IDA PMID:17277772
- RORA (RAR related orphan receptor A): involved in, IDA PMID:19965867
- PPARG (peroxisome proliferator activated receptor gamma): involved in, IBA; IEA

Genes annotated directly: involved in, IEA (24):
- NR6A1 (nuclear receptor subfamily 6 group A member 1)
- NR2F2 (nuclear receptor subfamily 2 group F member 2)
- NR4A3 (nuclear receptor subfamily 4 group A member 3)
- NR2E3 (nuclear receptor subfamily 2 group E member 3)
- NR2F6 (nuclear receptor subfamily 2 group F member 6)
- NR2E1 (nuclear receptor subfamily 2 group E member 1)
- NR2C2 (nuclear receptor subfamily 2 group C member 2)
- ARNT (aryl hydrocarbon receptor nuclear translocator)
- RORB (RAR related orphan receptor B)
- RORC (RAR related orphan receptor C)
- NR5A1 (nuclear receptor subfamily 5 group A member 1)
- SREBF1 (sterol regulatory element binding transcription factor 1)
- ESRRA (estrogen related receptor alpha)
- NR2F1 (nuclear receptor subfamily 2 group F member 1)
- NR5A2 (nuclear receptor subfamily 5 group A member 2)
- AHRR (aryl hydrocarbon receptor repressor)
- ESR1 (estrogen receptor 1)
- HNF4G (hepatocyte nuclear factor 4 gamma)
- AHR (aryl hydrocarbon receptor)
- NR4A2 (nuclear receptor subfamily 4 group A member 2)
- NR2C1 (nuclear receptor subfamily 2 group C member 1)
- ESRRB (estrogen related receptor beta)
- HNF4A (hepatocyte nuclear factor 4 alpha)
- NR4A1 (nuclear receptor subfamily 4 group A member 1)

Genes annotated directly: involved in, IBA (10):
NR1I3, NR1I2, NR1H2, NR1H3, NR1D2, PPARD, VDR, PPARA, NR1D1, NR1H4

Complexes and other annotated entities (4):
- RARalpha-NCOA2 activated retinoic acid receptor complex: involved in, IEA
- RXRalpha-PXR nuclear receptor complex: involved in, IEA
- RXRalpha-NCOA2 activated retinoic acid receptor complex: involved in, IEA
- PXR-NCOA1 activated nuclear receptor complex: involved in, IEA

Further genes annotated to more specific terms (149):
- ABHD2 (abhydrolase domain containing 2, acylglycerol lipase)
- ACTN4 (actinin alpha 4)
- ALOXE3 (arachidonate epidermal lipoxygenase 3)
- ALPK1 (alpha kinase 1)
- BECN1 (beclin 1)
- C1orf116 (chromosome 1 open reading frame 116)
- CALCOCO1 (calcium binding and coiled-coil domain 1)
- CALR (calreticulin)
- CARD8 (caspase recruitment domain family member 8)
- CCDC62 (coiled-coil domain containing 62)
- CCDC92 (coiled-coil domain containing 92)
- CGAS (cyclic GMP-AMP synthase)
- CLPB (ClpB family mitochondrial disaggregase)
- CRY1 (cryptochrome circadian regulator 1)
- CRY2 (cryptochrome circadian regulator 2)
- CST11 (cystatin 11)
- CYLD (CYLD lysine 63 deubiquitinase)
- CYP24A1 (cytochrome P450 family 24 subfamily A member 1)
- DAXX (death domain associated protein)
- DDX17 (DEAD-box helicase 17)
- DDX3X (DEAD-box helicase 3 X-linked)
- DDX41 (DEAD-box helicase 41)
- DDX5 (DEAD-box helicase 5)
- DDX54 (DEAD-box helicase 54)
- DEFA1 (defensin alpha 1)
- DEFA3 (defensin alpha 3)
- DHX58 (DExH-box helicase 58)
- EFCAB6 (EF-hand calcium binding domain 6)
- EGLN2 (egl-9 family hypoxia inducible factor 2)
- EPG5 (ectopic P-granules 5 autophagy tethering factor)
- ESR2 (estrogen receptor 2)
- ESRRG (estrogen related receptor gamma)
- FAM120B (family with sequence similarity 120 member B)
- GPER1 (G protein-coupled estrogen receptor 1)
- HAVCR2 (hepatitis A virus cellular receptor 2)
- HDAC2 (histone deacetylase 2)
- IFIH1 (interferon induced with helicase C domain 1)
- IKBKB (inhibitor of nuclear factor kappa B kinase subunit beta)
- INAVA (innate immunity activator)
- IPO5 (importin 5)
- IRAK1 (interleukin 1 receptor associated kinase 1)
- IRAK2 (interleukin 1 receptor associated kinase 2)
- IRAK4 (interleukin 1 receptor associated kinase 4)
- IRF1 (interferon regulatory factor 1)
- IRF2 (interferon regulatory factor 2)
- IRF3 (interferon regulatory factor 3)
- IRF5 (interferon regulatory factor 5)
- IRF7 (interferon regulatory factor 7)
- IRGM (immunity related GTPase M)
- ITCH (itchy E3 ubiquitin protein ligase)
- JAK2 (Janus kinase 2)
- KDM3A (lysine demethylase 3A)
- KDM4C (lysine demethylase 4C)
- LACC1 (laccase domain multifunctional purine nucleosidase 1)
- MAP2K6 (mitogen-activated protein kinase kinase 6)
- MAP3K7 (mitogen-activated protein kinase kinase kinase 7)
- MAVS (mitochondrial antiviral signaling protein)
- MED1 (mediator complex subunit 1)
- MIR613 (microRNA 613)
- MYD88 (MYD88 innate immune signal transduction adaptor)
- NCOA1 (nuclear receptor coactivator 1)
- NCOA2 (nuclear receptor coactivator 2)
- NCOA3 (nuclear receptor coactivator 3)
- NCOA4 (nuclear receptor coactivator 4)
- NEDD4 (NEDD4 E3 ubiquitin protein ligase)
- NKX3-1 (NK3 homeobox 1)
- NLRP1 (NLR family pyrin domain containing 1)
- NLRP3 (NLR family pyrin domain containing 3)
- NLRP6 (NLR family pyrin domain containing 6)
- NOD1 (nucleotide binding oligomerization domain containing 1)
- NOD2 (nucleotide binding oligomerization domain containing 2)
- NR3C1 (nuclear receptor subfamily 3 group C member 1)
- NR3C2 (nuclear receptor subfamily 3 group C member 2)
- OAS1 (2'-5'-oligoadenylate synthetase 1)
- OAS3 (2'-5'-oligoadenylate synthetase 3)
- OR51E2 (olfactory receptor family 51 subfamily E member 2)
- OTULIN (OTU deubiquitinase with linear linkage specificity)
- PADI2 (peptidyl arginine deiminase 2)
- PAQR7 (progestin and adipoQ receptor family member 7)
- PAQR8 (progestin and adipoQ receptor family member 8)
- PARK7 (Parkinsonism associated deglycase)
- PDE3A (phosphodiesterase 3A)
- PDK3 (pyruvate dehydrogenase kinase 3)
- PGR (progesterone receptor)
- PGRMC2 (progesterone receptor membrane component 2)
- PHB1 (prohibitin 1)
- PHB2 (prohibitin 2)
- PIK3AP1 (phosphoinositide-3-kinase adaptor protein 1)
- PIM1 (Pim-1 proto-oncogene, serine/threonine kinase)
- PLA2G10 (phospholipase A2 group X)
- PLPP1 (phospholipid phosphatase 1)
- PMEPA1 (prostate transmembrane protein, androgen induced 1)
- POU4F2 (POU class 4 homeobox 2)
- PPARGC1B (PPARG coactivator 1 beta)
- PTF1A (pancreas associated transcription factor 1a)
- PYCARD (PYD and CARD domain containing)
- RARA (retinoic acid receptor alpha)
- RARB (retinoic acid receptor beta)
- RARG (retinoic acid receptor gamma)
- RBFOX2 (RNA binding fox-1 homolog 2)
- RELA (RELA proto-oncogene, NF-kB subunit)
- RFTN1 (raftlin, lipid raft linker 1)
- RHOXF1 (Rhox homeobox family member 1)
- RIGI (RNA sensor RIG-I)
- RIPK2 (receptor interacting serine/threonine kinase 2)
- RNF135 (ring finger protein 135)
- RNF14 (ring finger protein 14)
- RNF34 (ring finger protein 34)
- RWDD1 (RWD domain containing 1)
- RXRA (retinoid X receptor alpha)
- RXRB (retinoid X receptor beta)
- RXRG (retinoid X receptor gamma)
- SAFB (scaffold attachment factor B)
- SCGB2A1 (secretoglobin family 2A member 1)
- SCGB2A2 (secretoglobin family 2A member 2)
- SCIMP (SLP adaptor and CSK interacting membrane protein)
- SNW1 (SNW domain containing 1)
- SP100 (SP100 nuclear body protein)
- SRC (SRC proto-oncogene, non-receptor tyrosine kinase)
- STING1 (stimulator of interferon response cGAMP interactor 1)
- TADA3 (transcriptional adaptor 3)
- TBK1 (TANK binding kinase 1)
- TBX1 (T-box transcription factor 1)
- THRA (thyroid hormone receptor alpha)
- THRB (thyroid hormone receptor beta)
- TICAM1 (TIR domain containing adaptor molecule 1)
- TIFA (TRAF interacting protein with forkhead associated domain)
- TLR3 (toll like receptor 3)
- TLR7 (toll like receptor 7)
- TLR8 (toll like receptor 8)
- TLR9 (toll like receptor 9)
- TMF1 (TATA element modulatory factor 1)
- TNF (tumor necrosis factor)
- TNFAIP3 (TNF alpha induced protein 3)
- TNIP2 (TNFAIP3 interacting protein 2)
- TRAF3IP3 (TRAF3 interacting protein 3)
- TRAF6 (TNF receptor associated factor 6)
- TRERF1 (transcriptional regulating factor 1)
- TRIM25 (tripartite motif containing 25)
- TRIP4 (thyroid hormone receptor interactor 4)
- UBE3A (ubiquitin protein ligase E3A)
- UBR5 (ubiquitin protein ligase E3 component n-recognin 5)
- UNC93B1 (unc-93B1 regulator of TLR signaling)
- WBP2 (WW domain binding protein 2)
- XIAP (X-linked inhibitor of apoptosis)
- YWHAE (tyrosine 3-monooxygenase/tryptophan 5-monooxygenase activation protein epsilon)
- YWHAH (tyrosine 3-monooxygenase/tryptophan 5-monooxygenase activation protein eta)
- ZDHHC7 (zDHHC palmitoyltransferase 7)
- ZMIZ1 (zinc finger MIZ-type containing 1)
